Gene set: NUCB2
Species: Homo sapiens
Database: Harmonizome dataset Pathway Commons Protein-Protein Interactions
Description: nucleobindin 2. This gene encodes a protein with a suggested role in calcium level maintenance, eating regulation in the hypothalamus, and release of tumor necrosis factor from vascular endothelial cells. This protein binds calcium and has EF-folding domains. [provided by RefSeq, Oct 2011] (NCBI Entrez Gene Database, 4925)
Link: http://www.ncbi.nlm.nih.gov/gene/4925
Set type: interacting protein
Association: protein-protein associations from low-throughput or high-throughput protein-protein interaction data
Measurement: association by data aggregation

Genes (40):
ACTG1 CAMK1D CASP3 CASP6 CASP7 CASP8 CCT5 CCT8 CLU CUL2 E2F1 ERP44 GADD45A GAPDH GNAI3 GNAS HCLS1 HSPA1B HSPA1L HSPA5 HSPA8 HSPA9 HSPD1 NAE1 NDN
NEDD8 NR1I2 SF3A3 SFPQ SMARCD1 STAR TAF1 TUBA1C TUBA4A TUBB TUBB6 UBC UGP2 VCP XPO1
